Organism: Rattus norvegicus
Source: Alliance of Genome Resources disease annotations
Evidence codes: IEA electronic annotation

Associated genes (2):
- Evc (EvC ciliary complex subunit 1): implicated via orthology, IEA based on EVC (Hsa)
- Evc2 (EvC ciliary complex subunit 2): implicated via orthology, IEA based on EVC2 (Hsa)

Disease: Weyers acrofacial dysostosis
An acrofacial dysostosis characterized by dental anomalies, nail dystrophy, postaxial polydactyly, and mild short stature that has material basis in heterozygous mutation in the genes EVC2 or EVC on chromosome 4p16.2.
Identifier: DOID:0111571
Synonyms: acrodental dysostosis of Weyers; acrofacial dysostosis of Weyers; acrofacial dysostosis, Weyers type; Curry Hall syndrome; WAD; Weyers acrodental dysostosis
Parent terms: is a autosomal dominant disease; is a acrofacial dysostosis; is a Congenital Limb Deformities; is a Multiple Abnormalities; is a Tooth Abnormalities
